Gene set: mitochondrial unfolded protein response (GO:0034514)
Species: Caenorhabditis elegans
Database: WormEnrichr library GO Biological Process GeneRIF Predicted zscore
Set type: genes predicted for the term from their co-expression with genes already linked to it

Genes (200):
aat-5, abts-3, ace-2, acy-3, adah-1, adt-2, aldo-1, alp-1, ampd-1, arc-1, asb-2, asg-2, atgp-1, bam-2, bar-1, blmp-1, C18B2.5, C26D10.6, C34F6.10, cah-3, camt-1, ceh-18, clec-72, cor-1, cpna-1,
cpz-2, daf-5, deb-1, dlk-1, dmsr-1, dnbp-1, dpyd-1, dre-1, eef-1A.2, egl-10, egl-15, egl-19, egl-44, egl-8, eps-8, F07A11.4, F09B12.3, F21D12.3, F32B5.6, F32B5.7, F37A8.5, F40A3.6, F40F8.4, F43B10.1, F44B9.2,
F45D3.2, F46G10.2, F47G3.1, F49E2.2, F53B3.6, faxc-2, fbxl-1, fbxl-4, fdgt-1, gas-1, gei-1, gfrl-1, glt-1, gly-6, got-1.2, gpd-2, gpd-3, gyg-1, H10E21.5, haf-4, haf-9, hda-4, hif-1, hlh-11, idhg-2,
ifb-2, ifbp-1, ifc-1, ifd-1, ifp-1, immt-1, inx-1, inx-13, inx-16, inx-5, itx-1, jph-1, K02D10.1, K03A11.5, K11D9.3, kcc-2, kgb-1, kin-1, kin-2, kin-29, klp-4, kvs-5, ldh-1, lec-3, let-756,
lev-10, lfe-2, lgc-50, lim-9, lin-14, lron-3, mab-31, madf-9, mak-2, maph-1.1, mef-2, meic-1, mlc-1, mrp-1, mrpl-22, myrf-1, ncr-1, ncs-2, ncx-1, ncx-2, ndnf-1, nep-11, nep-2, nep-21, nep-22,
nhl-1, nhr-14, nhr-45, nkb-1, nkb-3, nlg-1, nrfl-1, oac-46, pan-1, pat-12, pat-4, pde-4, pde-6, pes-4, pes-7, pitp-1, plc-1, ptp-1, pxl-1, R07E3.1, ras-2, rig-6, rpl-11.2, rpl-23A.1, rpy-1,
rskn-2, saeg-1, scav-1, sdha-1, sek-1, sem-4, sir-2.2, snf-3, soc-2, spig-11, spv-1, srlf-32, srr-4, T01E8.1, T12A7.2, T13H5.1, T21B6.3, T28D6.4, tax-6, tom-1, tpa-1, tps-1, trak-1, tric-1B.1, ucr-2.1,
ucr-2.2, unc-103, unc-13, unc-14, unc-36, unc-43, unc-49, unc-82, unc-83, unc-9, vha-15, vha-16, vha-20, W05B5.1, wdr-62, xbx-5, xdh-1, Y15E3A.4, Y43E12A.2, Y54F10AM.8, Y70G10A.3, ZC190.4, ZK121.2, ZK470.2, zyx-1
